# MP_DECREASED_CHEMOKINE_LEVEL

Organism: Mus musculus
Source: MSigDB 2026.2.Mm, Mammalian Phenotype Ontology

less than the normal levels of any of the class of pro-inflammatory cytokines that attract and activate leukocytes

Members (5):
- Ccr1 (C-C motif chemokine receptor 1)
- Ptgs2os (prostaglandin-endoperoxide synthase 2, opposite strand)
- Snx8 (sorting nexin 8)
- Xaf1 (XIAP associated factor 1)
- Zcchc3 (zinc finger, CCHC domain containing 3)

Exact source: MP:0014432
